# BH3-only proteins associate with and inactivate anti-apoptotic BCL-2 members

Organism: Homo sapiens
Source: miEAA, miRPathDB Reactome mature

microRNAs (29):
- hsa-let-7a-5p
- hsa-miR-125a-5p
- hsa-miR-125b-5p
- hsa-miR-1284
- hsa-miR-143-3p
- hsa-miR-148a-3p
- hsa-miR-17-5p
- hsa-miR-181a-5p
- hsa-miR-181b-5p
- hsa-miR-184
- hsa-miR-200b-3p
- hsa-miR-200c-3p
- hsa-miR-208a-3p
- hsa-miR-208b-3p
- hsa-miR-20a-5p
- hsa-miR-221-3p
- hsa-miR-222-3p
- hsa-miR-29a-3p
- hsa-miR-29b-3p
- hsa-miR-29c-3p
- hsa-miR-323a-3p
- hsa-miR-34a-5p
- hsa-miR-34c-5p
- hsa-miR-3617-5p
- hsa-miR-429
- hsa-miR-448
- hsa-miR-494-3p
- hsa-miR-499a-5p
- hsa-miR-6753-5p
